Disease: Hyperextensibility of the finger joints
Species: Homo sapiens
Database: DisGeNET, all sources
UMLS: C1844577
Class: Finding

Score 0.1 to 0.3 (18):
- BRAF (B-Raf proto-oncogene, serine/threonine kinase)
- COL1A2 (collagen type I alpha 2 chain)
- COL5A1 (collagen type V alpha 1 chain)
- COL6A1 (collagen type VI alpha 1 chain)
- CPT2 (carnitine palmitoyltransferase 2)
- FBN1 (fibrillin 1)
- FGD1 (FYVE, RhoGEF and PH domain containing 1)
- HRAS (HRas proto-oncogene, GTPase)
- KCNH1 (potassium voltage-gated channel subfamily H member 1)
- RPS6KA3 (ribosomal protein S6 kinase A3)
- SMS (spermine synthase)
- SYNGAP1 (synaptic Ras GTPase activating protein 1)
- PLAA (phospholipase A2 activating protein)
- PTDSS1 (phosphatidylserine synthase 1)
- NFASC (neurofascin)
- OTUD6B (OTU deubiquitinase 6B)
- EHMT1 (euchromatic histone lysine methyltransferase 1)
- GORAB (golgin, RAB6 interacting)
